# Increased Liver Weight MP:0002981

Organism: Mus musculus
Source: Enrichr library MGI Mammalian Phenotype Level 4 2024
Set type: genes associated with a phenotype
Resource: http://www.informatics.jax.org/

Genes (117):
- Opa3 (optic atrophy 3)
- Bscl2 (BSCL2 lipid droplet biogenesis associated, seipin)
- Klf3 (Kruppel-like transcription factor 3 (basic))
- Otc (ornithine transcarbamylase)
- Lta (lymphotoxin A)
- Bbs2 (Bardet-Biedl syndrome 2)
- Pparg (peroxisome proliferator activated receptor gamma)
- Igf2 (insulin-like growth factor 2)
- Rabl2 (RAB, member RAS oncogene family-like 2)
- Clca2 (chloride channel accessory 2)
- Letmd1 (LETM1 domain containing 1)
- Nlrp3 (NLR family, pyrin domain containing 3)
- Wdr11 (WD repeat domain 11)
- Ldlr (low density lipoprotein receptor)
- Gcgr (glucagon receptor)
- Gnmt (glycine N-methyltransferase)
- Dnajc15 (DnaJ heat shock protein family (Hsp40) member C15)
- Mat1a (methionine adenosyltransferase 1A)
- Sc5d (sterol-C5-desaturase)
- Hpcal1 (hippocalcin-like 1)
- Decr1 (2,4-dienoyl CoA reductase 1, mitochondrial)
- a (nonagouti)
- Marveld2 (MARVEL (membrane-associating) domain containing 2)
- Lipa (lipase A, lysosomal acid type)
- Cyp1a1 (cytochrome P450, family 1, subfamily a, polypeptide 1)
- Stx2 (syntaxin 2)
- Alms1 (ALMS1, centrosome and basal body associated)
- Gpi1 (glucose-6-phosphate isomerase 1)
- Igfbp2 (insulin-like growth factor binding protein 2)
- Abcg5 (ATP binding cassette subfamily G member 5)
- Arnt2 (aryl hydrocarbon receptor nuclear translocator 2)
- Bhmt (betaine-homocysteine methyltransferase)
- Atp5if1 (ATP synthase inhibitory factor subunit 1)
- Xylt2 (xylosyltransferase II)
- Ndfip1 (Nedd4 family interacting protein 1)
- Prdx5 (peroxiredoxin 5)
- Il1r1 (interleukin 1 receptor, type I)
- Rap1gds1 (RAP1, GTP-GDP dissociation stimulator 1)
- Ncoa6 (nuclear receptor coactivator 6)
- Steap4 (STEAP family member 4)
- Slc29a3 (solute carrier family 29 (nucleoside transporters), member 3)
- Gtf2ird1 (general transcription factor II I repeat domain-containing 1)
- Lgmn (legumain)
- Rdh16 (retinol dehydrogenase 16)
- Trp53inp1 (transformation related protein 53 inducible nuclear protein 1)
- Sod2 (superoxide dismutase 2, mitochondrial)
- Ffar4 (free fatty acid receptor 4)
- Bckdk (branched chain ketoacid dehydrogenase kinase)
- Slc13a1 (solute carrier family 13 (sodium/sulfate symporters), member 1)
- Ldha (lactate dehydrogenase A)
- Spi1 (Spi-1 proto-oncogene)
- Nos3 (nitric oxide synthase 3, endothelial cell)
- Cyp11b1 (cytochrome P450, family 11, subfamily b, polypeptide 1)
- Mettl23 (methyltransferase like 23)
- Acox1 (acyl-Coenzyme A oxidase 1, palmitoyl)
- Igfbp3 (insulin-like growth factor binding protein 3)
- Phkb (phosphorylase kinase beta)
- Gpat3 (glycerol-3-phosphate acyltransferase 3)
- Wdfy2 (WD repeat and FYVE domain containing 2)
- Cldn12 (claudin 12)
- Hint2 (histidine triad nucleotide binding protein 2)
- Nr1h4 (nuclear receptor subfamily 1, group H, member 4)
- Fech (ferrochelatase)
- Zbed6 (zinc finger, BED type containing 6)
- Npy6r (neuropeptide Y receptor Y6)
- URAHP
- Lcn2 (lipocalin 2)
- Mc4r (melanocortin 4 receptor)
- Gpr12 (G-protein coupled receptor 12)
- Pomc (pro-opiomelanocortin-alpha)
- Lepr (leptin receptor)
- Hnf1a (HNF1 homeobox A)
- Gba1 (glucosylceramidase beta 1)
- Pkd2 (polycystin 2, transient receptor potential cation channel)
- Lgals3 (lectin, galactose binding, soluble 3)
- Npc1 (NPC intracellular cholesterol transporter 1)
- Prep (prolyl endopeptidase)
- Igf2bp2 (insulin-like growth factor 2 mRNA binding protein 2)
- Dguok (deoxyguanosine kinase)
- Akr1b10 (aldo-keto reductase family 1, member B10)
- Txnip (thioredoxin interacting protein)
- Kmt2b (lysine (K)-specific methyltransferase 2B)
- Grn (granulin)
- Osmr (oncostatin M receptor)
- Mecp2 (methyl CpG binding protein 2)
- Tnf (tumor necrosis factor)
- Oca2 (oculocutaneous albinism II)
- Mlxipl (MLX interacting protein-like)
- Ids (iduronate 2-sulfatase)
- Clspn (claspin)
- Zscan10 (zinc finger and SCAN domain containing 10)
- G6pc1 (glucose-6-phosphatase catalytic subunit 1)
- Lep (leptin)
- Fgf21 (fibroblast growth factor 21)
- Gstz1 (glutathione transferase zeta 1 (maleylacetoacetate isomerase))
- Hmgcs2 (3-hydroxy-3-methylglutaryl-Coenzyme A synthase 2)
- Gpr61 (G protein-coupled receptor 61)
- Agpat2 (1-acylglycerol-3-phosphate O-acyltransferase 2)
- Pkhd1 (polycystic kidney and hepatic disease 1)
- Serpina12 (serine (or cysteine) peptidase inhibitor, clade A (alpha-1 antiproteinase, antitrypsin), member 12)
- Pappa2 (pappalysin 2)
- Cyp27a1 (cytochrome P450, family 27, subfamily a, polypeptide 1)
- Ifitm1 (interferon induced transmembrane protein 1)
- Fabp2 (fatty acid binding protein 2, intestinal)
- Alkbh7 (alkB homolog 7)
- Klf6 (Kruppel-like transcription factor 6)
- Cybrd1 (cytochrome b reductase 1)
- Whrn (whirlin)
- Angptl3 (angiopoietin-like 3)
- Pygl (liver glycogen phosphorylase)
- Abcc2 (ATP-binding cassette, sub-family C member 2)
- Nr1h3 (nuclear receptor subfamily 1, group H, member 3)
- Fads2 (fatty acid desaturase 2)
- Hgsnat (heparan-alpha-glucosaminide N-acetyltransferase)
- Rhpn1 (rhophilin, Rho GTPase binding protein 1)
- Ppargc1b (peroxisome proliferative activated receptor, gamma, coactivator 1 beta)
- Cav1 (caveolin 1, caveolae protein)
